Organism: Mus musculus
Source: Mouse Genome Informatics, Mammalian Phenotype annotations of single-gene genotypes

Genes whose perturbation gives this phenotype (2):
- Atp7a (ATPase, copper transporting, alpha polypeptide): Atp7a<Mo-3Btlr>/Y PMID:22869751
- Prnp (prion protein): Prnp<tm1Miy>/Prnp<tm1Miy> PMID:7494265; Prnp<tm1(PRNP)Tkit>/Prnp<tm1(PRNP)Tkit> PMID:14633630; Prnp<b>/Prnp<b> PMID:2890436; 8 more

Phenotype: decreased susceptibility to prion infection
reduced likelihood that an organism will develop ill effects from the small proteinaceous infectious particles which are resistant to inactivation by procedures that modify nucleic acids and which contain an abnormal isoform of a cellular protein that is a major and necessary component
Identifier: MP:0005363
Synonyms: reduced susceptibility to prion infection; resistance to prion infection
Parent terms: is a decreased susceptibility to infection; is a abnormal susceptibility to prion infection
